GO term: glutaminase complex
Species: Candida albicans SC5314
Database: Gene Ontology annotations
Description: A protein complex which is capable of glutaminase activity.
Identifier: GO:1903600
Synonyms: Sno1p-Snz1p
Parent terms: is a catalytic complex
Aspect: cellular component
Evidence codes: IBA biological aspect of ancestor

Genes annotated directly (1):
- SNO1 (putative pyridoxal 5'-phosphate synthase): part of, IBA
